tooth 3V
Danio rerio, ZFIN single-gene phenotypes, by affected structure or process

Ceratobranchial 5 tooth which is posterior to tooth 2V and anterior to tooth 4V in the ventral tooth row.

Identifier: ZFA:0001145
Parent terms: is a ceratobranchial 5 primary tooth; part of ventral tooth row
Aspect: zebrafish anatomy

Genes whose perturbation gives this phenotype (3):
- cdh2 (cadherin 2, type 1, N-cadherin (neuronal)): (absent) cdh2<tm101/tm101> ZDB-PUB-130222-15
- fosab (Fos proto-oncogene, AP-1 transcription factor subunit b): (absent) WT + MO2-fosab ZDB-PUB-230904-62; (absent) WT + CRISPR1-fosab + CRISPR2-fosab ZDB-PUB-230904-62
- pitx2 (paired-like homeodomain 2): (absent) pitx2<sny6/sny6> (AB/TU) ZDB-PUB-160615-2; (absent) pitx2<sny7/sny7> (AB/TU) ZDB-PUB-160615-2
